Organism: Homo sapiens
Source: Harmonizome dataset DisGeNET Gene-Disease Associations
Set type: disease
Association: gene-disease associations curated from genetic association studies
Measurement: genetic association by data aggregation from genome-wide association and other genetic association studies

Genes (61):
- BLK (BLK proto-oncogene, Src family tyrosine kinase)
- EMP1 (epithelial membrane protein 1)
- INS (insulin)
- IGF1 (insulin like growth factor 1)
- FGF21 (fibroblast growth factor 21)
- APPL1 (adaptor protein, phosphotyrosine interacting with PH domain and leucine zipper 1)
- GLP1R (glucagon like peptide 1 receptor)
- KCNJ11 (potassium inwardly rectifying channel subfamily J member 11)
- MPI (mannose phosphate isomerase)
- HAO2 (hydroxyacid oxidase 2)
- HNF1A (HNF1 homeobox A)
- NSD1 (nuclear receptor binding SET domain protein 1)
- TRPC4 (transient receptor potential cation channel subfamily C member 4)
- CDKN1A (cyclin dependent kinase inhibitor 1A)
- RIT2 (Ras like without CAAX 2)
- MED25 (mediator complex subunit 25)
- MAP4K3 (mitogen-activated protein kinase kinase kinase kinase 3)
- FOXA2 (forkhead box A2)
- CEL (carboxyl ester lipase)
- PCNA (proliferating cell nuclear antigen)
- HNF4A (hepatocyte nuclear factor 4 alpha)
- SKIL (SKI like proto-oncogene)
- PDX1 (pancreatic and duodenal homeobox 1)
- KDM6A (lysine demethylase 6A)
- CDKN2B (cyclin dependent kinase inhibitor 2B)
- MTOR (mechanistic target of rapamycin kinase)
- NEUROD1 (neuronal differentiation 1)
- PGM1 (phosphoglucomutase 1)
- GCK (glucokinase)
- ABCC8 (ATP binding cassette subfamily C member 8)
- SAR1A (secretion associated Ras related GTPase 1A)
- HADH (hydroxyacyl-CoA dehydrogenase)
- CDKN1C (cyclin dependent kinase inhibitor 1C)
- MCAT (malonyl-CoA-acyl carrier protein transacylase)
- HAO1 (hydroxyacid oxidase 1)
- NHS (NHS actin remodeling regulator)
- CIB2 (calcium and integrin binding family member 2)
- CDKN1B (cyclin dependent kinase inhibitor 1B)
- KLF11 (KLF transcription factor 11)
- CDKN2C (cyclin dependent kinase inhibitor 2C)
- PMM2 (phosphomannomutase 2)
- INSR (insulin receptor)
- GCG (glucagon)
- UCP2 (uncoupling protein 2)
- MEN1 (menin 1)
- HSD17B10 (hydroxysteroid 17-beta dehydrogenase 10)
- HRAS (HRas proto-oncogene, GTPase)
- LEP (leptin)
- GLUD1 (glutamate dehydrogenase 1)
- PAX4 (paired box 4)
- MAFA (MAF bZIP transcription factor A)
- IQGAP1 (IQ motif containing GTPase activating protein 1)
- DDC (dopa decarboxylase)
- MCTS1 (MCTS1 re-initiation and release factor)
- SST (somatostatin)
- NES (nestin)
- EHHADH (enoyl-CoA hydratase and 3-hydroxyacyl CoA dehydrogenase)
- DPP4 (dipeptidyl peptidase 4)
- CMA1 (chymase 1)
- PDHX (pyruvate dehydrogenase complex component X)
- SLC16A1 (solute carrier family 16 member 1)

Gene list: Congenital Hyperinsulinism
Link: https://www.disgenet.org/browser/0/1/0/C3888018
